Pathway: Signaling by FGFR3
Species: Rattus norvegicus
Database: Reactome, Enrichment Map gene sets
Identifier: 10184813
Note: members projected from human orthologs

Genes (40):
Fgf16, Pik3ca, Mapk3, Fgf18, Cbl, Kras, Spry2, Shc1, Ppp2ca, Pik3r1, Gab1, Src, Fgf23, Fgf4, Ppp2cb, Mapk1, Fgf1, Frs3, Galnt3, Fgf9, Ubb, Grb2, Fgf2, Mknk1, Fgf20,
Ubc, Frs2, Hras, Fgf8, Plcg1, Fgf5, Sos1, Fgf17, Ptpn11, Fgfr3, Braf, Ubbl1, Nras, Rps27a, Ppp2r1a
